Set: Alpha Islet Cell CL0000171
Species: Homo sapiens
Database: Enrichr library Azimuth Cell Types 2021
Set type: marker genes of a cell type
Resource: https://azimuth.hubmapconsortium.org/

Genes (10):
- TTR (transthyretin)
- GPX3 (glutathione peroxidase 3)
- TM4SF4 (transmembrane 4 L six family member 4)
- CRYBA2 (crystallin beta A2)
- PEMT (phosphatidylethanolamine N-methyltransferase)
- GC (GC vitamin D binding protein)
- GCG (glucagon)
- MAFB (MAF bZIP transcription factor B)
- PPP1R1A (protein phosphatase 1 regulatory inhibitor subunit 1A)
- PCSK2 (proprotein convertase subtilisin/kexin type 2)
